Organism: Homo sapiens
Source: Enrichr
Each entry lists genes read from a pathway figure of a published paper.

## PMC6876670 F2
Genes: TGFB1, GSK3B, APC, LRP6, LRP5, DKK1

## PMC6876670 F3
Genes: TGFB1, APC, LRP6, LRP5, PTEN, DKK1

## PMC6876670 F6
Genes: TGFB1, GSK3B, LDHA, APC, LRP6, LRP5, PTEN, DKK1

## PMC6877505 F1
Genes: SOCS3, CXCL10, CD86, CCL12, CCL20, BDNF, IGF1, CCL2

## PMC6877688 F4
Genes: CAPZB, VPS25, AMPH, LDLR, ARF6, CHMP6

## PMC6877906 F2
Genes: TLR2, MAVS, TLR8, TLR4, PDC, TLR3

## PMC5003333 F1
Genes: NOTCH3, BMPR2, SMAD4, ENG, KCNK3

## PMC7924189 F6
Genes: TF, MYB, TRF, ERF, PPL, LPO

## PMC6881139 F11
Genes: PC, FAS, LPCAT2, LPCAT1, LPA

## PMC6881651 F10
Genes: PCNA, MYOG, CDK2, MYOD1, IGF2, MYF5

## PMC6882007 F1
Genes: SMO, SUFU, GLI2, KIF7, GLI1

## PMC6883840 F1
Genes: SP1, PDXK, SP3, THRB, SP2

## PMC5912962 F1
Genes: FANCI, FANCL, FANCA, BRCA2, FANCE, ATR, FANCG

## PMC6885362 F4
Genes: TH, APC, TGFA, TNF, CDA, IL3

## PMC6885365 F4
Genes: GSN, DES, NANS, MPST, ACADS

## PMC6886017 F6
Genes: NFKBIA, RELA, CTNNB1, BRAF, KRAS, NFKB1, MTDH, VEGFA

## PMC6887797 F1
Genes: CDK6, CDK4, TSC2, TSC1, MTOR, EGFR

## PMC6887802 F2
Genes: ATG3, EGR1, GAL, ULK1, ATG7, MTOR, ATG14, ATG13

## PMC6887802 F4
Genes: DAPK1, TRAF6, IFNG, ULK1, AMBRA1, MTOR, ATG14, ATG13

## PMC6887802 F6
Genes: ULK1, ATG7, MTOR, ATG5, ATG13

## PMC6888001 F8
Genes: CXCL12, CXCR4, VEGFC, EGFR, JAK2

## PMC6888217 F1
Genes: ENPP1, PIR, CD38, ADO, ADA

## PMC6888217 F3
Genes: CD86, CD163, CD80, ADO, CD68

## PMC6888321 F3
Genes: SCUBE3, SMAD5, SMAD4, SMAD1, PDK1, RUNX2, CAPS

## PMC3432767 F1
Genes: PAK2, PAK1, RAC1, ECT2, VAV3, ARHGEF7

## PMC6889474 F3
Genes: EEF2K, RHEB, MCRS1, PTEN, TSC2, TSC1, PDK1, SGK1

## PMC6893739 F2
Genes: LATS2, LATS1, PAK1, MST1, RAC1, CD44

## PMC6890838 F2
Genes: MAVS, TBK1, IRF3, ATF6, ATF4

## PMC6890838 F3
Genes: TBK1, SESN2, IRF3, ATF6, DEPTOR, MTOR, ATF4

## PMC6891791 F6
Genes: TH, TRA, PSCA, FAS, CASP3, FADD, TNF

## PMC6893313 F8
Genes: SRC, MMP2, STAT3, MMP9, JAK2

## PMC7093136 F5
Genes: SMAD3, ZEB1, SMAD4, CDH1, CDH13, TACC3, EGFR

## PMC6894473 F2
Genes: MYD88, MMP2, TRAF6, LBP, TIRAP, MSC, TLR4

## PMC6894473 F3
Genes: BAD, TRAF6, IFNG, PTEN, MSC, MTOR

## PMC6894939 F2
Genes: G6PC1, PC, PCX, MAL, CIT, FBP1, PCK2, PCK1

## PMC6895093 F15
Genes: INS2, TRD, BAD, FAS, ATM, TSC2, INS

## PMC6895193 F6
Genes: HDAC6, RASSF5, MAP1S, MAP1B, MTOR, MOAP1

## PMC7509487 F2
Genes: DUSP5, DUSP6, SOCS1, PTPN22, PTEN

## PMC6895440 F2
Genes: HDAC3, PDPK1, PGK1, BRAF, MTOR, EGFR, PIN1

## PMC6895440 F3
Genes: FOSL1, POLD1, DNMT3A, DNMT3B, PGK1, HIF1A, DNMT1


Collection: PFOCR Pathways 2023
